Organism: Homo sapiens
Source: miEAA, NPInter mature

microRNAs (13):
hsa-miR-1264 hsa-miR-135a-5p hsa-miR-135b-3p hsa-miR-138-1-3p hsa-miR-142-3p hsa-miR-26a-1-3p hsa-miR-26a-2-3p hsa-miR-300 hsa-miR-3182 hsa-miR-3183 hsa-miR-340-3p hsa-miR-381-3p hsa-miR-488-3p

microRNA set: PCP4L1
